Set: LTBR
Species: Homo sapiens
Database: Enrichr library huMAP
Set type: proteins that physically interact with the named protein or belong to its complex
Resource: http://proteincomplexes.org/

Genes (13):
CCDC121 CEP95 CFAP263 HDAC5 ODF2 PRC1 SKI SPATS2 SPATS2L THAP3 TNIK TRAF1 TRAF3
